Organism: Danio rerio
Source: FishEnrichr library Phenotype GeneRIF
Set type: genes linked to the term through PubMed papers that mention both

Genes (19):
- adgrg6 (adhesion G protein-coupled receptor G6)
- arf1 (ARF GTPase 1)
- arnt2 (aryl hydrocarbon receptor nuclear translocator 2)
- atp2b1a (ATPase plasma membrane Ca2+ transporting 1a)
- bmp2b (bone morphogenetic protein 2b)
- fgf4 (fibroblast growth factor 4)
- grhl2b (grainyhead like transcription factor 2b)
- hdac1 (histone deacetylase 1)
- hint2 (histidine triad nucleotide binding protein 2)
- ildr1b (immunoglobulin like domain containing receptor 1b)
- itpr3 (inositol 1,4,5-trisphosphate receptor, type 3)
- mif (macrophage migration inhibitory factor)
- ncs1a (neuronal calcium sensor 1a)
- pi4kb (phosphatidylinositol 4-kinase, catalytic, beta)
- slc25a25a (solute carrier family 25 member 25a)
- slc26a2 (solute carrier family 26 member 2)
- trpc5a (transient receptor potential cation channel, subfamily C, member 5a)
- vamp2 (vesicle-associated membrane protein 2)
- vdrb (vitamin D receptor b)

Gene set: semicircular canal formation
